Gene list: Developmental delay with autism spectrum disorder and gait instability ORPHA:329195
Species: Homo sapiens
Database: Enrichr library Orphanet Augmented 2021
Set type: genes associated with a disease
Resource: http://www.orphadata.org/

Genes (101):
- UBR4 (ubiquitin protein ligase E3 component n-recognin 4)
- USP34 (ubiquitin specific peptidase 34)
- MEGF8 (multiple EGF like domains 8)
- KIF1B (kinesin family member 1B)
- GTF2I (general transcription factor IIi)
- HERC2P9 (HERC2 pseudogene 9)
- CHD6 (chromodomain helicase DNA binding protein 6)
- TTC3 (tetratricopeptide repeat domain 3)
- MDN1 (midasin AAA ATPase 1)
- MRTFB (myocardin related transcription factor B)
- LARP1 (La ribonucleoprotein 1, translational regulator)
- TNKS (tankyrase)
- PKD1 (polycystin 1, transient receptor potential channel interacting)
- GIGYF2 (GRB10 interacting GYF protein 2)
- URB1 (URB1 ribosome biogenesis factor)
- HTT (huntingtin)
- POLR1A (RNA polymerase I subunit A)
- TP53BP1 (tumor protein p53 binding protein 1)
- CKAP5 (cytoskeleton associated protein 5)
- TAF1 (TATA-box binding protein associated factor 1)
- ATP2A2 (ATPase sarcoplasmic/endoplasmic reticulum Ca2+ transporting 2)
- USP9X (ubiquitin specific peptidase 9 X-linked)
- SMG1 (SMG1 nonsense mediated mRNA decay associated PI3K related kinase)
- NBPF1 (NBPF member 1)
- TLN2 (talin 2)
- HUWE1 (HECT, UBA and WWE domain containing E3 ubiquitin protein ligase 1)
- CHD4 (chromodomain helicase DNA binding protein 4)
- BLTP2 (bridge-like lipid transfer protein family member 2)
- YLPM1 (YLP motif containing 1)
- MPRIP (myosin phosphatase Rho interacting protein)
- IPO9 (importin 9)
- SUGP2 (SURP and G-patch domain containing 2)
- MTCL2 (microtubule crosslinking factor 2)
- MICAL3 (microtubule associated monooxygenase, calponin and LIM domain containing 3)
- QSER1 (glutamine and serine rich 1)
- MCM3AP (minichromosome maintenance complex component 3 associated protein)
- ERC1 (ELKS/RAB6-interacting/CAST family member 1)
- CHD8 (chromodomain helicase DNA binding protein 8)
- HECTD4 (HECT domain E3 ubiquitin protein ligase 4)
- CLASP1 (cytoplasmic linker associated protein 1)
- ACACA (acetyl-CoA carboxylase alpha)
- PKD1P6 (polycystin 1, transient receptor potential channel interacting pseudogene 6)
- BPTF (bromodomain PHD finger transcription factor)
- PRKDC (protein kinase, DNA-activated, catalytic subunit)
- HECTD1 (HECT domain E3 ubiquitin protein ligase 1)
- BAZ1B (bromodomain adjacent to zinc finger domain 1B)
- MYH10 (myosin heavy chain 10)
- PRPF8 (pre-mRNA processing factor 8)
- TRRAP (transformation/transcription domain associated protein)
- KMT2A (lysine methyltransferase 2A)
- CAMSAP1 (calmodulin regulated spectrin associated protein 1)
- ZMYM4 (zinc finger MYM-type containing 4)
- YEATS2 (YEATS domain containing 2)
- ANKRD17 (ankyrin repeat domain 17)
- SPTBN1 (spectrin beta, non-erythrocytic 1)
- ALMS1 (ALMS1 centrosome and basal body associated protein)
- FAN1 (FANCD2 and FANCI associated nuclease 1)
- TAOK1 (TAO kinase 1)
- SETD5 (SET domain containing 5)
- TNRC6A (trinucleotide repeat containing adaptor 6A)
- VPS13D (vacuolar protein sorting 13 homolog D)
- SPTAN1 (spectrin alpha, non-erythrocytic 1)
- RANBP2 (RAN binding protein 2)
- PRRC2B (proline rich coiled-coil 2B)
- MAP4 (microtubule associated protein 4)
- POLR3A (RNA polymerase III subunit A)
- HERC1 (HECT and RLD domain containing E3 ubiquitin protein ligase family member 1)
- ASH1L (ASH1 like histone lysine methyltransferase)
- ECPAS (Ecm29 proteasome adaptor and scaffold)
- EP400 (E1A binding protein p400)
- HERC2P2 (HERC2 pseudogene 2)
- GTF3C1 (general transcription factor IIIC subunit 1)
- NUMA1 (nuclear mitotic apparatus protein 1)
- UBE4B (ubiquitination factor E4B)
- GOLGA3 (golgin A3)
- HERC2 (HECT and RLD domain containing E3 ubiquitin protein ligase 2)
- ZNF609 (zinc finger protein 609)
- NF1 (neurofibromin 1)
- MACF1 (microtubule actin crosslinking factor 1)
- UGGT1 (UDP-glucose glycoprotein glucosyltransferase 1)
- SMARCC2 (SWI/SNF related BAF chromatin remodeling complex subunit C2)
- CLASP2 (cytoplasmic linker associated protein 2)
- HERC2P3 (HERC2 pseudogene 3)
- DYNC1H1 (dynein cytoplasmic 1 heavy chain 1)
- NBAS (NBAS subunit of NRZ tethering complex)
- USP22 (ubiquitin specific peptidase 22)
- ARHGAP35 (Rho GTPase activating protein 35)
- INTS3 (integrator complex subunit 3)
- UBR5 (ubiquitin protein ligase E3 component n-recognin 5)
- NR2C2 (nuclear receptor subfamily 2 group C member 2)
- PCNT (pericentrin)
- MTOR (mechanistic target of rapamycin kinase)
- MTR (5-methyltetrahydrofolate-homocysteine methyltransferase)
- EIF4G3 (eukaryotic translation initiation factor 4 gamma 3)
- CSPG4P11 (chondroitin sulfate proteoglycan 4 pseudogene 11)
- MYO9A (myosin IXA)
- PPIP5K1 (diphosphoinositol pentakisphosphate kinase 1)
- ICE1 (interactor of little elongation complex ELL subunit 1)
- SNRNP200 (small nuclear ribonucleoprotein U5 subunit 200)
- WNK1 (WNK lysine deficient protein kinase 1)
- GCN1 (GCN1 activator of EIF2AK4)
